Organism: Homo sapiens
Source: miEAA, miRTarBase mature

microRNAs (44):
hsa-miR-3662 hsa-miR-526b-5p hsa-miR-599 hsa-miR-20a-5p hsa-miR-4753-5p hsa-miR-342-3p hsa-miR-424-3p hsa-miR-17-5p hsa-miR-4796-3p hsa-miR-519a-3p hsa-miR-224-3p hsa-miR-106a-5p hsa-miR-519c-3p hsa-miR-20b-5p hsa-miR-519d-3p hsa-miR-375-3p hsa-miR-526b-3p hsa-miR-24-3p hsa-miR-3924 hsa-miR-4493 hsa-miR-1229-3p hsa-miR-4495 hsa-miR-548ad-3p hsa-miR-21-5p hsa-miR-1-3p
hsa-miR-519b-3p hsa-miR-382-5p hsa-miR-548t-5p hsa-miR-411-3p hsa-miR-203a-3p hsa-miR-522-3p hsa-miR-3161 hsa-miR-380-3p hsa-miR-3190-3p hsa-miR-93-5p hsa-miR-143-5p hsa-miR-379-3p hsa-miR-4284 hsa-miR-3646 hsa-miR-548az-5p hsa-miR-4755-3p hsa-miR-106b-5p hsa-miR-7160-3p hsa-miR-4480

microRNA set: NETO2
